Lymphoblastoid BTO:0000773 X128.126 HM56.GM19202
Homo sapiens, Enrichr library ProteomicsDB 2020

Set type: proteins with high abundance in a cell line or tissue by mass spectrometry
Resource: https://www.proteomicsdb.org/

Genes (133):
FCER2, VAMP5, TNRC6C, ACADM, TNFRSF13C, RGL2, LYST, PHF12, STT3A, LARP6, ITGB8, SERINC1, FBXO11, NUBP1, ZBTB2, FCER1G, EMC8, ZCRB1, HLA-G, MTHFD2L, CDC42SE2, GIMAP6, TRADD, CBFA2T2, PHF21A,
MANSC1, ICAM1, IGHG4, NOLC1, SENP6, PSIP1, TTC21B, BLOC1S1, BCOR, TBX3, STARD13, LATS1, MBNL1, NAA10, KDM6A, ATP5PF, MVD, FNBP4, ERGIC2, TRIAP1, ZC3HC1, STX7, ISCU, FAAP100, SNX14,
HMGN3, GNB2, MARS1, UBE2M, HNRNPDL, CENPE, IGHA1, FRG1, LYSMD2, BABAM1, PDLIM1, YTHDF1, SREBF2, B4GALT1, ADAT1, C3orf22, SNRPA, NUP54, COXFA4, COMMD1, ASPSCR1, USP40, ACTR1A, LSP1, THEMIS2,
SUPT16H, TRERF1, DAD1, RAB11A, PPP1R18, PHPT1, MT-ND5, ANAPC10, SASH3, NDEL1, STARD7, TPRKB, PLXNA2, EXOSC9, CBR4, DNASE2, MRPL54, BARD1, TPCN1, AHDC1, IFI16, PAFAH1B1, GPSM3, CD19, NDFIP2,
EVI5, SIK2, CASZ1, DCAF5, CD46, UBE2E2, ISG15, CLIC2, RFTN1, SEPTIN1, ELOB, ARFGAP1, UBAP2L, POLI, BASP1, BRI3BP, LUC7L3, CSPP1, GTF2IRD1, GPS1, AIMP1, DENR, REST, ARHGAP39, EPC1,
YWHAG, LMTK2, HMGN1, DDX19A, ENTPD1, TMOD1, TNRC18, GGT1
